# regulation of cell migration involved in somitogenic axis elongation

Organism: Macaca mulatta
Source: Gene Ontology annotations
Aspect: biological process
Evidence codes: IBA biological aspect of ancestor

Any process that modulates the frequency, rate, or extent of the controlled self-propelled movement of a cell that contributes to somitogenic axis elongation.

Genes annotated directly (1):
- PPP2R3A (protein phosphatase 2 regulatory subunit B''alpha): involved in, IBA

Identifier: GO:0090249
Parent terms: is a regulation of cell migration
Regulates: regulates cell migration involved in somitogenic axis elongation
